Organism: Homo sapiens
Source: miEAA, miRTarBase mature

microRNAs (6):
- hsa-miR-1260b
- hsa-miR-218-5p
- hsa-miR-221-3p
- hsa-miR-222-3p
- hsa-miR-27a-3p
- hsa-miR-335-5p

microRNA set: DKK2
